# src-family-kinases

Organism: Homo sapiens
Source: Harmonizome dataset Phosphosite Textmining Biological Term Annotations
Set type: biological term
Association: protein-biological term associations by occurrence of biological term in abstracts of publications describing phosphosite on protein
Measurement: association by text-mining

Genes (325):
ABL1, ACO2, ACP1, ACTN1, ADAM12, ADAM15, ADD2, AGAP2, AHR, AKT1, ANTXR1, ANTXR2, AP2B1, AR, ARAP3, ARHGDIA, ARHGDIB, ARHGEF4, ARRB1, ATF2, AURKA, AURKB, BAIAP2L1, BASP1, BCAR1,
BCL2L11, BCR, BDKRB2, BIK, BLK, BRAF, BTK, CACNA1C, CAMK2A, CASP8, CAV1, CAV2, CBL, CBLB, CCDC50, CD163L1, CD19, CD33, CD36, CD46, CD79A, CDC42, CDCP1, CDH1, CDH2,
CDH5, CDK4, CDKN1B, CHN2, CHRNA7, CLIC5, CLTC, CREB1, CRK, CRYAB, CSF1R, CSF2RB, CSK, CSNK2A1, CSNK2A2, CTLA4, CTNNB1, CTNND1, CTTN, CYP19A1, CYTH1, DAB1, DAG1, DAPP1, DBNL,
DCC, DDR2, DLG4, DNM1, DNM2, DOCK1, DOK1, DOK2, DPYSL2, DVL2, EFNB1, EGFR, EIF2B5, EIF4EBP1, EMD, EPHB2, EPOR, ERBB2, ERBB3, ESR1, EZR, FCGR2A, FCGR2B, FCGR2C, FGFR1,
FGR, FHIT, FLOT2, FLRT1, FLT3, FRK, FYN, GAB1, GAB2, GABRG2, GAPDH, GIT1, GIT2, GNAT1, GRB10, GRB14, GRIA2, GRIN1, GRIN2A, GRIN2B, GRK2, GSK3A, GSK3B, GTF2I, GUCY1B1,
H3-3A, HCK, HCLS1, HCN2, HCN4, HNF4A, HSP90AA1, ICAM1, IFNGR1, IGF1R, IKBKB, IRF3, ITGB1, ITGB3, ITK, JAK1, JAK2, JUN, KCNA3, KCNB1, KCND3, KCNH2, KCNJ1, KCNJ2, KCNJ4,
KCNN1, KCNQ3, KDR, KIT, L1CAM, LASP1, LAT, LAT2, LATS1, LCK, LEPR, LMTK1, LPXN, LY6G6F, LY96, LYN, MAP2, MAP2K1, MAP2K3, MAP2K6, MAPK1, MAPK14, MAPK15, MAPK3, MAPK7,
MAPK8, MAPK9, MAPRE3, MAPT, MCM7, MED28, MET, MMP14, MPIG6B, MPL, MS4A2, MSN, MTOR, MTSS1, MYL12B, NDUFV2, NECTIN2, NFE2L2, NFKBIA, NGEF, NMT1, NOS2, NOS3, NOX4, NPHS1,
NTRK1, OPRD1, OPRM1, OSMR, PAG1, PAK1, PAK2, PARVA, PDCD6IP, PDE6G, PDGFRA, PDGFRB, PDIA3, PDPK1, PEAK1, PECAM1, PELP1, PFN1, PGAP3, PIK3R1, PIP5K1C, PLCB3, PLCG1, PLCG2, PLD2,
PPP1R12A, PPP1R8, PPP2CA, PRKCA, PRKCB, PRKCD, PRKCI, PRKCQ, PRKCZ, PRKD1, PROM1, PTEN, PTK2, PTK2B, PTK6, PTPN1, PTPN11, PTPN6, PTPRA, PTPRC, PTPRE, PTPRJ, PXN, RAB24, RAC1,
RACK1, RAF1, RAPGEF1, RDX, RET, RGS16, RHBG, RHOU, RMDN3, ROCK2, RPS3, RPS6, RPS6KA1, RPS6KA3, RPS6KB1, RPS6KB2, RTN4, SCN5A, SDCBP, SDHA, SH3BP2, SHC1, SKAP2, SLC25A4, SLC4A1,
SMAD2, SNCA, SNCB, SPRY2, SPTAN1, SRC, SRCIN1, SSTR2, STAT1, STAT3, STAT5A, STAT5B, STK3, STK4, SYK, SYN1, SYNJ2, SYP, TERT, TFRC, TGFB1I1, TGFBR2, TIAM1, TLR3, TLR4,
TNK2, TOM1L1, TP73, TRIM28, TRIO, TRIP10, TRPC3, TRPC4, TRPV1, TRPV4, TRPV6, UGT2B7, USP8, VAMP7, VASP, VAV1, VAV3, VCL, WAS, WASF1, WASL, WNK4, YAP1, YES1, ZAP70
